Organism: Homo sapiens
Source: Harmonizome dataset HPO Gene-Disease Associations
Set type: phenotype
Association: gene-phenotype associations by mapping disease genes to disease phenotypes
Measurement: association by data aggregation

Genes (10):
- KRT16 (keratin 16)
- ZSWIM6 (zinc finger SWIM-type containing 6)
- KRT14 (keratin 14)
- PLEC (plectin)
- ADAM17 (ADAM metallopeptidase domain 17)
- KRT5 (keratin 5)
- TP63 (tumor protein p63)
- INSR (insulin receptor)
- IKBKG (inhibitor of nuclear factor kappa B kinase regulatory subunit gamma)
- CTSC (cathepsin C)

Gene set: thick nail
Nail that appears thick when viewed on end. (Human Phenotype Ontology, HP_0001805)
Link: http://compbio.charite.de/hpoweb/showterm?id=HP:0001805
